# hsa-miR-335-3p (part 1 of 2)

Organism: Homo sapiens
Source: DIANA-TarBase v9

Targets supported by HITS-CLIP (139):
- AARS2 (alanyl-tRNA synthetase 2, mitochondrial)
- ACAP2 (ArfGAP with coiled-coil, ankyrin repeat and PH domains 2)
- AFF4 (ALF transcription elongation factor 4)
- AFP (alpha fetoprotein)
- AGO4 (argonaute RISC component 4)
- AKAP13 (A-kinase anchoring protein 13)
- ANK3 (ankyrin 3)
- ANKFY1 (ankyrin repeat and FYVE domain containing 1)
- ARFGEF3 (ARFGEF family member 3)
- ARHGAP18 (Rho GTPase activating protein 18)
- ARHGAP35 (Rho GTPase activating protein 35)
- ARHGAP42 (Rho GTPase activating protein 42)
- ARHGAP44 (Rho GTPase activating protein 44)
- ARL2-SNX15 (ARL2-SNX15 readthrough (NMD candidate))
- ARPP21 (cAMP regulated phosphoprotein 21)
- ATF6 (activating transcription factor 6)
- ATP6V1B2 (ATPase H+ transporting V1 subunit B2)
- BAG6 (BAG cochaperone 6)
- BCL2 (BCL2 apoptosis regulator)
- BCOR (BCL6 corepressor)
- BEND3 (BEN domain containing 3)
- BTBD10 (BTB domain containing 10)
- C8orf44-SGK3 (C8orf44-SGK3 readthrough)
- CACNA1A (calcium voltage-gated channel subunit alpha1 A)
- CADM3 (cell adhesion molecule 3)
- CADPS2 (calcium dependent secretion activator 2)
- CCDC18 (coiled-coil domain containing 18)
- CCNYL1 (cyclin Y like 1)
- CDK5RAP1 (CDK5RAP1 mitochondrial tRNA methylthiotransferase)
- CEP162 (centrosomal protein 162)
- CEP170 (centrosomal protein 170)
- CIP2A (cellular inhibitor of PP2A)
- CLPX (caseinolytic mitochondrial matrix peptidase chaperone subunit X)
- DCP1B (decapping mRNA 1B)
- DNAL4 (dynein axonemal light chain 4)
- DOCK9 (dedicator of cytokinesis 9)
- EDEM1 (ER degradation enhancing alpha-mannosidase like protein 1)
- EFNB2 (ephrin B2)
- EFR3A (EFR3 homolog A)
- ENSG00000256500
- ENSG00000285542
- ENSG00000285635
- ENSG00000285897
- ENSG00000285953
- ENSG00000289027
- EPHA3 (EPH receptor A3)
- EPN2 (epsin 2)
- ERAP1 (endoplasmic reticulum aminopeptidase 1)
- ETS1 (ETS proto-oncogene 1, transcription factor)
- FAT3 (FAT atypical cadherin 3)
- FBXW11 (F-box and WD repeat domain containing 11)
- FNDC3A (fibronectin type III domain containing 3A)
- FOXD1 (forkhead box D1)
- FRMD6 (FERM domain containing 6)
- FZD2 (frizzled class receptor 2)
- GIN1 (gypsy retrotransposon integrase 1)
- GRIA2 (glutamate ionotropic receptor AMPA type subunit 2)
- GTF2H1 (general transcription factor IIH subunit 1)
- GUCY1B1 (guanylate cyclase 1 soluble subunit beta 1)
- HEATR5B (HEAT repeat containing 5B)
- ING3 (inhibitor of growth family member 3)
- INSIG2 (insulin induced gene 2)
- KBTBD2 (kelch repeat and BTB domain containing 2)
- KCTD6 (potassium channel tetramerization domain containing 6)
- KDM1B (lysine demethylase 1B)
- KNOP1 (lysine rich nucleolar protein 1)
- KRIT1 (KRIT1 ankyrin repeat containing)
- LRCH3 (leucine rich repeats and calponin homology domain containing 3)
- LRP1B (LDL receptor related protein 1B)
- MAGEE2 (MAGE family member E2)
- MANBA (mannosidase beta)
- MAP3K7 (mitogen-activated protein kinase kinase kinase 7)
- MCTS1 (MCTS1 re-initiation and release factor)
- MEX3A (mex-3 RNA binding family member A)
- MPHOSPH9 (M-phase phosphoprotein 9)
- MYLK (myosin light chain kinase)
- NAPEPLD (N-acyl phosphatidylethanolamine phospholipase D)
- NCK2 (NCK adaptor protein 2)
- NEDD4L (NEDD4 like E3 ubiquitin protein ligase)
- NGLY1 (N-glycanase 1)
- NKTR (natural killer cell triggering receptor)
- NLN (neurolysin)
- NMT2 (N-myristoyltransferase 2)
- NOL4L (nucleolar protein 4 like)
- NPHP1 (nephrocystin 1)
- OPTN (optineurin)
- PAK3 (p21 (RAC1) activated kinase 3)
- PAN3 (poly(A) specific ribonuclease subunit PAN3)
- PCNX4 (pecanex 4)
- PEX13 (peroxisomal biogenesis factor 13)
- PHAF1 (phagophore assembly factor 1)
- PIGA (phosphatidylinositol glycan anchor biosynthesis class A)
- PLK4 (polo like kinase 4)
- PPP3CB (protein phosphatase 3 catalytic subunit beta)
- PRTG (protogenin)
- RAB8B (RAB8B, member RAS oncogene family)
- RALGAPA2 (Ral GTPase activating protein catalytic subunit alpha 2)
- RAP2A (RAP2A, member of RAS oncogene family)
- RCHY1 (ring finger and CHY zinc finger domain containing 1)
- RCOR1 (REST corepressor 1)
- RECK (reversion inducing cysteine rich protein with kazal motifs)
- RIMS1 (regulating synaptic membrane exocytosis 1)
- RUNDC3B (RUN domain containing 3B)
- RYK (receptor like tyrosine kinase)
- SBF2 (SET binding factor 2)
- SCAI (suppressor of cancer cell invasion)
- SEC63 (SEC63 protein translocation regulator)
- SENP6 (SUMO specific peptidase 6)
- SGK3 (serum/glucocorticoid regulated kinase family member 3)
- SLC23A2 (solute carrier family 23 member 2)
- SNX13 (sorting nexin 13)
- SNX15 (sorting nexin 15)
- SORBS2 (sorbin and SH3 domain containing 2)
- SRC (SRC proto-oncogene, non-receptor tyrosine kinase)
- STAM2 (signal transducing adaptor molecule 2)
- SYNJ2BP-COX16 (SYNJ2BP-COX16 readthrough)
- SYT1 (synaptotagmin 1)
- SYT4 (synaptotagmin 4)
- TACC2 (transforming acidic coiled-coil containing protein 2)
- TBCEL (tubulin folding cofactor E like)
- TBK1 (TANK binding kinase 1)
- TMTC3 (transmembrane O-mannosyltransferase targeting cadherins 3)
- TPRG1L (tumor protein p63 regulated 1 like)
- TRIM2 (tripartite motif containing 2)
- TSC2 (TSC complex subunit 2)
- TTBK2 (tau tubulin kinase 2)
- TTC19 (tetratricopeptide repeat domain 19)
- TTC28 (tetratricopeptide repeat domain 28)
- TTC8 (tetratricopeptide repeat domain 8)
- USP53 (ubiquitin specific peptidase 53)
- USP6NL (USP6 N-terminal like)
- VPS13C (vacuolar protein sorting 13 homolog C)
- VPS41 (VPS41 subunit of HOPS complex)
- WDR26 (WD repeat domain 26)
- ZNF142 (zinc finger protein 142)
- ZNF189 (zinc finger protein 189)
- ZNF277 (zinc finger protein 277)
- ZNF770 (zinc finger protein 770)
- ZXDA (zinc finger X-linked duplicated A)

Targets supported by HITS-CLIP, PAR-CLIP (113):
ACSL4 ACVR1B AFDN AMMECR1L ANKRD12 ANKRD50 ARHGAP12 ARID1B ARID2 ARID4B ARMC8 ASB7 ASCC3 ASH1L ATF7IP BIRC6 CAMSAP2 CCDC88A CDK6 CEP135 CEP350 CREBBP CRIPT CSNK1G1 CTR9
CUL2 CWC25 DDAH1 DNAJC3 DNMBP DOCK5 DYNC1H1 E2F3 EEA1 ERBIN EXTL3 FBXW7 FNDC3B FRAS1 GBF1 GOLGA4 GSK3B HIVEP1 HIVEP2 HMGXB4 HSPA4L HTT HYCC2 INVS IVNS1ABP
KDM3B KDM5A KIF13B KIF1B KLHDC10 KPNA1 LEMD3 LETM1 LRBA MAP1B MYO9A NHLRC2 NPAT NUP153 PAXBP1 PDIK1L PHF14 PHIP PIK3C3 PIK3R1 PIKFYVE POLR3A PREPL PTBP2 PTPRJ
RANBP2 RC3H2 RFC1 RIF1 RMND5A RNF141 RNMT ROCK1 RSBN1L SECISBP2L SHPRH SMURF2 SOCS5 SPEN SWAP70 SYNE2 TAOK1 TASOR TRAPPC9 TRIM44 UBR3 UGCG USP15 USP34 UTP25
WAPL YEATS2 ZBTB18 ZC3H13 ZC3H7A ZFHX3 ZGRF1 ZNF121 ZNF148 ZNF263 ZNF451 ZNF462 ZZZ3

Targets supported by HITS-CLIP, PAR-CLIP, qCLASH (1):
ADAM10

Targets supported by HITS-CLIP, PAR-CLIP, qCLASH, sRNA-Seq (2):
- RTF1 (RTF1 homolog, Paf1/RNA polymerase II complex component)
- SMC4 (structural maintenance of chromosomes 4)

Targets supported by HITS-CLIP, PAR-CLIP, sRNA-Seq (140):
- ACTB (actin beta)
- ACTN1 (actinin alpha 1)
- ACTR1B (actin related protein 1B)
- ADAR (adenosine deaminase RNA specific)
- ALCAM (activated leukocyte cell adhesion molecule)
- ANAPC11 (anaphase promoting complex subunit 11)
- ANP32B (acidic nuclear phosphoprotein 32 family member B)
- ANXA5 (annexin A5)
- APLP2 (amyloid beta precursor like protein 2)
- ARID1A (AT-rich interaction domain 1A)
- ATG3 (autophagy related 3)
- ATP1A1 (ATPase Na+/K+ transporting subunit alpha 1)
- ATP5F1A (ATP synthase F1 subunit alpha)
- ATP5F1B (ATP synthase F1 subunit beta)
- BECN1 (beclin 1)
- BPTF (bromodomain PHD finger transcription factor)
- BRD4 (bromodomain containing 4)
- C5orf15 (chromosome 5 open reading frame 15)
- C9orf78 (chromosome 9 open reading frame 78)
- CALM1 (calmodulin 1)
- CDC123 (cell division cycle 123)
- CDH1 (cadherin 1)
- CLINT1 (clathrin interactor 1)
- CLTC (clathrin heavy chain)
- CNOT1 (CCR4-NOT transcription complex subunit 1)
- CNOT6 (CCR4-NOT transcription complex subunit 6)
- COPS3 (COP9 signalosome subunit 3)
- COX16 (cytochrome c oxidase assembly factor COX16)
- COX5A (cytochrome c oxidase subunit 5A)
- CYRIB (CYFIP related Rac1 interactor B)
- DAG1 (dystroglycan 1)
- DDX5 (DEAD-box helicase 5)
- DIAPH1 (diaphanous related formin 1)
- DLGAP5 (DLG associated protein 5)
- EIF1AX (eukaryotic translation initiation factor 1A X-linked)
- EIF3M (eukaryotic translation initiation factor 3 subunit M)
- EPRS1 (glutamyl-prolyl-tRNA synthetase 1)
- FXR2 (FMR1 autosomal homolog 2)
- GNG5 (G protein subunit gamma 5)
- GPBP1 (GC-rich promoter binding protein 1)
- GRB2 (growth factor receptor bound protein 2)
- HCCS (holocytochrome c synthase)
- HNRNPDL (heterogeneous nuclear ribonucleoprotein D like)
- HSP90AA1 (heat shock protein 90 alpha family class A member 1)
- HSP90AB1 (heat shock protein 90 alpha family class B member 1)
- HSPA4 (heat shock protein family A (Hsp70) member 4)
- HSPA9 (heat shock protein family A (Hsp70) member 9)
- HSPH1 (heat shock protein family H (Hsp110) member 1)
- HUWE1 (HECT, UBA and WWE domain containing E3 ubiquitin protein ligase 1)
- IARS1 (isoleucyl-tRNA synthetase 1)
- ICE1 (interactor of little elongation complex ELL subunit 1)
- INSIG1 (insulin induced gene 1)
- IQGAP1 (IQ motif containing GTPase activating protein 1)
- LAP3 (leucine aminopeptidase 3)
- LARP4B (La ribonucleoprotein 4B)
- MAP4K4 (mitogen-activated protein kinase kinase kinase kinase 4)
- MAPK1 (mitogen-activated protein kinase 1)
- MED13 (mediator complex subunit 13)
- MED13L (mediator complex subunit 13L)
- MTDH (metadherin)
- MYH9 (myosin heavy chain 9)
- MYOF (myoferlin)
- NCBP2 (nuclear cap binding protein subunit 2)
- NEK7 (NIMA related kinase 7)
- NIPBL (NIPBL cohesin loading factor)
- NPTN (neuroplastin)
- NR3C1 (nuclear receptor subfamily 3 group C member 1)
- NSD2 (nuclear receptor binding SET domain protein 2)
- NUP107 (nucleoporin 107)
- NUP155 (nucleoporin 155)
- NUP205 (nucleoporin 205)
- PABPC1 (poly(A) binding protein cytoplasmic 1)
- PCM1 (pericentriolar material 1)
- PDS5A (PDS5 cohesin associated factor A)
- PFKP (phosphofructokinase, platelet)
- PKM (pyruvate kinase M1/2)
- PLCB3 (phospholipase C beta 3)
- PNN (pinin, desmosome associated protein)
- POLDIP2 (DNA polymerase delta interacting protein 2)
- POLE3 (DNA polymerase epsilon 3, accessory subunit)
- PRPF8 (pre-mRNA processing factor 8)
- PSMD1 (proteasome 26S subunit, non-ATPase 1)
- PSMD2 (proteasome 26S subunit ubiquitin receptor, non-ATPase 2)
- PTGES3 (prostaglandin E synthase 3)
- PUM2 (pumilio RNA binding family member 2)
- RAD21 (RAD21 cohesin complex component)
- RAP1B (RAP1B, member of RAS oncogene family)
- RAP2C (RAP2C, member of RAS oncogene family)
- RBM26 (RNA binding motif protein 26)
- ROCK2 (Rho associated coiled-coil containing protein kinase 2)
- RPL11 (ribosomal protein L11)
- SAFB (scaffold attachment factor B)
- SEPHS2 (selenophosphate synthetase 2)
- SEPTIN11 (septin 11)
- SEPTIN7 (septin 7)
- SF3A1 (splicing factor 3a subunit 1)
- SF3B1 (splicing factor 3b subunit 1)
- SF3B3 (splicing factor 3b subunit 3)
- SLC7A1 (solute carrier family 7 member 1)
- SLC7A2 (solute carrier family 7 member 2)
- SLTM (SAFB like transcription modulator)
- SMARCC1 (SWI/SNF related BAF chromatin remodeling complex subunit C1)
- SMC1A (structural maintenance of chromosomes 1A)
- SP1 (Sp1 transcription factor)
- SPTAN1 (spectrin alpha, non-erythrocytic 1)
- SPTBN1 (spectrin beta, non-erythrocytic 1)
- SRPRA (SRP receptor subunit alpha)
- SRSF10 (serine and arginine rich splicing factor 10)
- STRBP (spermatid perinuclear RNA binding protein)
- SUPT16H (SPT16 homolog, facilitates chromatin remodeling subunit)
- SYNCRIP (synaptotagmin binding cytoplasmic RNA interacting protein)
- TARS1 (threonyl-tRNA synthetase 1)
- TAX1BP1 (Tax1 binding protein 1)
- TCERG1 (transcription elongation regulator 1)
- TEAD1 (TEA domain transcription factor 1)
- TENT4A (terminal nucleotidyltransferase 4A)
- TERF2IP (TERF2 interacting protein)
- THOC7 (THO complex subunit 7)
- THRAP3 (thyroid hormone receptor associated protein 3)
- TMPO (thymopoietin)
- TPR (translocated promoter region, nuclear basket protein)
- TPX2 (TPX2 microtubule nucleation factor)
- TRAM1 (translocation associated membrane protein 1)
- TRIM33 (tripartite motif containing 33)
- TRPS1 (transcriptional repressor GATA binding 1)
- TUBB4B (tubulin beta 4B class IVb)
- UBA2 (ubiquitin like modifier activating enzyme 2)
- UBE2T (ubiquitin conjugating enzyme E2 T)
- UBE3A (ubiquitin protein ligase E3A)
- UBE3C (ubiquitin protein ligase E3C)
- UBE4A (ubiquitination factor E4A)
- UBR4 (ubiquitin protein ligase E3 component n-recognin 4)
- UGP2 (UDP-glucose pyrophosphorylase 2)
- USP8 (ubiquitin specific peptidase 8)
- VMP1 (vacuole membrane protein 1)
- WDR1 (WD repeat domain 1)
- XPO1 (exportin 1)
- YWHAB (tyrosine 3-monooxygenase/tryptophan 5-monooxygenase activation protein beta)
- ZHX1 (zinc fingers and homeoboxes 1)
- ZMIZ1 (zinc finger MIZ-type containing 1)

Targets supported by HITS-CLIP, qCLASH (2):
PGM2L1, FSAF1

Targets supported by HITS-CLIP, qCLASH, sRNA-Seq (2):
- DARS1 (aspartyl-tRNA synthetase 1)
- ATP6V1G1 (ATPase H+ transporting V1 subunit G1)

Targets supported by HITS-CLIP, sRNA-Seq (57):
- ADH5 (alcohol dehydrogenase 5 (class III), chi polypeptide)
- APPBP2 (amyloid beta precursor protein binding protein 2)
- ARF4 (ARF GTPase 4)
- ATP6AP2 (ATPase H+ transporting accessory protein 2)
- ATP6V1D (ATPase H+ transporting V1 subunit D)
- BTF3L4 (basic transcription factor 3 like 4)
- CAND1 (cullin associated and neddylation dissociated 1)
- CCN2 (cellular communication network factor 2)
- CERK (ceramide kinase)
- CHCHD3 (coiled-coil-helix-coiled-coil-helix domain containing 3)
- CNOT2 (CCR4-NOT transcription complex subunit 2)
- CPS1 (carbamoyl-phosphate synthase 1)
- CTNNAL1 (catenin alpha like 1)
- CTSD (cathepsin D)
- EIF5B (eukaryotic translation initiation factor 5B)
- ENSG00000250644
- FOS (Fos proto-oncogene, AP-1 transcription factor subunit)
- GREB1 (growth regulating estrogen receptor binding 1)
- HACD3 (3-hydroxyacyl-CoA dehydratase 3)
- HNRNPD (heterogeneous nuclear ribonucleoprotein D)
- ID2 (inhibitor of DNA binding 2)
- INTS10 (integrator complex subunit 10)
- KCTD3 (potassium channel tetramerization domain containing 3)
- LMO4 (LIM domain only 4)
- MATR3 (matrin 3)
- MIS18A (MIS18 kinetochore protein A)
- MTMR2 (myotubularin related protein 2)
- NHSL3 (NHS like 3)
- NUMB (NUMB endocytic adaptor protein)
- OGT (O-linked N-acetylglucosamine (GlcNAc) transferase)
- OPA1 (OPA1 mitochondrial dynamin like GTPase)
- PDCD5 (programmed cell death 5)
- PDCD6IP (programmed cell death 6 interacting protein)
- PDE3A (phosphodiesterase 3A)
- PIN4 (peptidylprolyl cis/trans isomerase, NIMA-interacting 4)
- PITPNB (phosphatidylinositol transfer protein beta)
- PPP6R3 (protein phosphatase 6 regulatory subunit 3)
- RAB2A (RAB2A, member RAS oncogene family)
- RAD51C (RAD51 paralog C)
- RARS1 (arginyl-tRNA synthetase 1)
- RBBP7 (RB binding protein 7, chromatin remodeling factor)
- RECQL (RecQ like helicase)
- ROBO1 (roundabout guidance receptor 1)
- RPS3A (ribosomal protein S3A)
- SLC43A3 (solute carrier family 43 member 3)
- SUPT4H1 (SPT4 homolog, DSIF elongation factor subunit)
- TBC1D31 (TBC1 domain family member 31)
- UBAP2 (ubiquitin associated protein 2)
- UBE2J2 (ubiquitin conjugating enzyme E2 J2)
- UBE2Q1 (ubiquitin conjugating enzyme E2 Q1)
- UGDH (UDP-glucose 6-dehydrogenase)
- UQCRC2 (ubiquinol-cytochrome c reductase core protein 2)
- USP19 (ubiquitin specific peptidase 19)
- VAMP2 (vesicle associated membrane protein 2)
- VTA1 (vesicle trafficking 1)
- XPO6 (exportin 6)
- ZCCHC10 (zinc finger CCHC-type containing 10)

Targets supported by PAR-CLIP (1445):
RGS2, PURA, H2BC14, CCN3, TAB2, IQCE, MSMP, SETD2, CIT, SDAD1, SEMA7A, SACS, SETX, WASL, KDM6B, ZNF445, DCAF1, ZMYM5, ARID3A, WFS1, TAP1, GPALPP1, SYAP1, NUDCD1, ZBTB33,
GOLPH3L, EFNB1, LYRM4, PDE12, ANAPC1, GJC1, SYNJ2, IFNLR1, TRIM68, CC2D2A, ZBTB6, NCAPG, ZNF646, SIPA1L2, MEX3C, RRP15, PRRC2B, TGFBR1, MYO5B, KIF15, SLC39A10, ARHGAP29, TMED7-TICAM2, DCK, TIAM1,
YPEL5, RNF13, CD4, BMAL2, ZFP14, TBCC, SACK1A, CEBPG, VGLL4, TNRC6A, CHML, BDNF, QSER1, ANKRD28, SSH2, BLTP3A, CDK12, NR1D2, SAMD4A, CNST, POPDC1, PTPN21, SLC20A2, GCC2, LETM2,
ZCCHC14, KLF11, EXOC8, KLF3, ZNF740, DPP9, BACE2, GABPA, SYNJ1, XRCC2, PLEKHA3, TFE3, TRAK2, DIPK2A, NSFL1C, PRP4K, EAF1, RBPJ, STEAP1, RHOBTB1, OTUD6B, RNF213, PCNT, SYNRG, NRDE2,
CLMN, OSBPL10, RAB11FIP1, GRAMD1B, SENP1, CRKL, FAM135A, RTN4R, RAB3GAP1, LCOR, STXBP4, TBCK, C21orf91, REL, CHD9, PWWP2A, SGTA, SIRAL1, DUSP6, USP37, TRAIP, ABI1, VIRMA, TSC22D2, DDX39B,
FASTKD5, ZNF138, NKRF, KLHL9, RBBP5, CEP95, PIK3C2A, RNF220, SETSIP, FHIP2A, CBFA2T2, SOS1, ZNF136, TLK1, GMEB1, SIAH1, DRC1, CDK13, MYEF2, BAZ2A, STK40, NBEAL2, ENC1, RIOX2, TMEM38B,
MLLT10, RAI1, WDR46, OCLN, CEP192, EXPH5, TACC1, REEP3, SFMBT2, CAMLG, UBA6, CREBRF, G2E3, RABGAP1L, PAAF1, DEPDC1, PHF8, ESPL1, LIN54, NRARP, ANKRD40, NCAM2, NCKAP5L, CXCL12, SACM1L,
RGMB, IL1A, UPK3BL1, ANP32D, SOX9, MYO1D, MED28, EPC1, ELOVL6, CCDC117, DPH5, CDC40, TCF19, REV3L, TNRC6C, PHLDB1, LUZP1, MTF2, STARD4, PPP1R12A, SLC5A3, HAPSTR1, RRAGD, NFKB2, TMCC1,
CLK2, OGFRL1, SPHKAP, KIAA1671, NPRL2, EPOR, PI4K2A, TRIM36, ZBTB10, TRIM35, TRIM23, TRIM5, TBC1D8, TNFAIP3, CDC42BPA, KLF10, WNT16, NFIB, SERTAD2, ATP13A3, AR, ARL3, SCAP, TMEM41B, ZNF483,
INSR, URB2, SMG1, DUSP5, KPNA4, FDFT1, PALM, ZMIZ2, FBXO3, ZNHIT6, SLC9A6, FAM204A, SSX2IP, EBPL, TIAL1, BKGD, DAB2IP, RBM33, BORA, PMS1, ANK2, TBC1D20, USP4, PANK4, EIF4EBP2,
SLC25A20, SYNPO, SPATA13, KDM6A, BICC1, APPL1, MARVELD2, VPS35, SPTBN2, ZNF518A, PARD3, POLA2, ECD, NAA25, ZNF592, PRKAA2, DCUN1D5, CLN8, HSPA13, KRI1, DDI2, CALCRL, MATN2, ZNF264, PNPLA8,
CCDC14, FANCD2, IKZF5, RGP1, UBXN7, LGR4, CLDND1, MAPK8IP3, ASB6, MAP3K19, WSB1, RC3H1, PDCD11, PCNX1, PPP1R10, POP1, INTS6, CHEK1, C3orf18, AGGF1, PCGF5, OTUD7B, PIK3R3, RAD17, MCM3AP,
KDM4A, PLAG1, PPP1R3B, MYSM1, ZBTB14, CDK8, DCUN1D2, KANSL2, RGS3, PLAGL2, FBXO45, PRDM4, PPP1R9A, PHF3, MAPK8IP1, CLK1, ENSG00000285404, RNF169, ZFHX4, PRIM1, KMT2C, MCTS2, PKD2, UFL1, ZNF367,
DLG3, PDIA5, FOXO3, MEIG1, TANC1, CCDC186, MYO9B, LLGL1, EPS8, ZNF526, SALL4, HBP1, ERICH1, BTN3A2, ANKRD17, NELFA, JARID2, ZNF512, USP12, LINS1, CDC25A, PDE7A, GTF3C4, LATS1, ZNF830,
PRKAB2, P2RY1, LRRC3, DNAJC5, MEGF9, EPS15, BTBD7, PREP, FLNC, HOXB3, NPAS2, CCDC174, FAM193B, UBN1, SLC30A9, ADCY6, LRRC58, SLC33A1, RAD54L2, SLC15A4, ERCC6L, IFNAR1, PGM2, KLHL11, AZI2,
MAP4K3, SPRY2, ATXN3, POLR2E, ZNF710, RUSC2, SLC4A1AP, NUP58, WDR44, CSMD3, ST3GAL1, BRWD1, ZNF426, PCDHB8, CLOCK, ZSWIM6, TNRC6B, RAP1GAP, WASHC4, PTPN3, RAB11FIP4, B4GALNT1, ORC6, NACA2, DSC3,
SDE2, MARCHF5, ELAVL4, RSBN1, CHAMP1, PDS5B, DUSP16, ATOSA, TTC17, ACE, ACBD3, IKZF4, STYX, KRAS, ZBTB41, CXXC1, PTCD1, RNF187, TMEM63A, ARHGEF7, MASP2, PTPRG, DDHD1, ENSG00000258674, MGAT2,
DBP, CXCL5, LATS2, DUSP4, IER5, RPUSD4, RAB21, PHF6, NCOA2, KIF3B, SH3RF1, C6orf120, MRPS5, TOPBP1, ARHGEF2, EXOC6B, MACIR, DNAJC16, DSEL, LSM14A, CCDC71, DNTTIP2, EMSY, ZSCAN29, TUT1,
HMGCL, ZBTB44, NAA30, MED19, HIRA, TMC5, STAG1, LNPK, EPHB2, RSF1, SECTM1, HERC2, AP3M2, RELCH, CDH12, TAF1A, ZKSCAN5, SNAPC2, RSRP1, YARS2, ZC3H3, SKA1, CIPC, ZNF639, FBXL3
